GeneRIF Biological Term Annotations
Organism: Homo sapiens
Source: Harmonizome
Statements describing functions of genes distilled from biomedical publications

## cu2mediated
Genes: APP, SELENOP

## modulateds
Genes: PLG, TNF

## mpd
Genes: CD177, JAK2, LARP4, NPM1, THPO

## epigeneticsmodifying
Genes: IDH1, IDH2, TET2

## ca2osensitivity
Genes: MAPK1, MAPK3

## junbcd30
Genes: ALK, JUNB, TNFRSF8

## spir
Genes: FMN1, FMN2, SPIRE1, SPIRE2

## bcellspecific
Genes: MS4A1, PAX5, RPA1

## quantitations
Genes: HMGA1, HMGA2

## e2f1driven
Genes: CDKN2A, NDUFA13

## refuting
Genes: APOE, SRD5A2

## senp2loop1
Genes: SENP6, SUMO2

## evaluable
Genes: EGFR, KRAS, TP53

## polysiaexpressing
Genes: CCL21, TLR4

## strokelike
Genes: CALB1, MT-ND3, MT-ND5, MT-TK, MT-TL1, SLC25A15

## multivariableadjusted
Genes: AGTR1, CRP, FADS1, SERPINE1

## prostrate
Genes: FOXA1, IGF1, IGFBP3, PGK1, PRKCZ, ROCK1

## refineries
Genes: GSTM1, GSTT1

## cul3klhl3
Genes: CUL3, KLHL3, WNK4

## intercepting
Genes: EGFR, SPRY2, SULT1A1

## antisperm
Genes: HLA-DQA1, HLA-DQB1, HLA-DRB1

## vprbinding
Genes: CUL4A, DDB1, DCAF1

## simplify
Genes: CCM2, S100B

## fasbinding
Interacting selectively and non-covalently with any member of the death receptor (DR) family. The DR family falls within the tumor necrosis factor receptor superfamily and is characterized by a cytoplasmic region of ~80 residues termed the death domain (DD). (Gene Ontology, GO_0005123)
Genes: CFLAR, DAXX, FAS

## singlecopy
Genes: GLTP, ID2, MYCN, POLG

## quartet
Genes: CACNA1E, FABP4, FGF2, LIPE

## mediumterm
Genes: APOE, BRAF, CYP2C19, MBL2, NPPB, REN

## wavebreak
Genes: KCNE1, KCNQ1

## pseudoparticles
Genes: CLDN6, CLDN9

## obstruct
Genes: RACK1, LYZ, NEIL1, SDC2, TLR9

